GO term: response to ether
Species: Homo sapiens
Database: Gene Ontology annotations
Description: Any process that results in a change in state or activity of a cell or an organism (in terms of movement, secretion, enzyme production, gene expression, etc.) as a result of a ether stimulus.
Identifier: GO:0045472
Parent terms: is a response to oxygen-containing compound
Child terms with annotated genes: cellular response to ether (11); response to rapamycin (6); response to diphenyl ether (1); response to fenofibrate (2); response to ionomycin (5); response to curcumin (3)
Aspect: biological process
Evidence codes: IEA electronic annotation

Genes annotated directly (2):
- MDM2 (MDM2 proto-oncogene): involved in, IEA
- OXT (oxytocin/neurophysin I prepropeptide): involved in, IEA

Further genes annotated to more specific terms (18):
- CAV3 (caveolin 3)
- CD4 (CD4 molecule)
- HNF1A (HNF1 homeobox A)
- PLCB1 (phospholipase C beta 1)
- ZNF683 (zinc finger protein 683)
- CFL1 (cofilin 1)
- LRRK2 (leucine rich repeat kinase 2)
- HNRNPD (heterogeneous nuclear ribonucleoprotein D)
- ABCB4 (ATP binding cassette subfamily B member 4)
- FOXP3 (forkhead box P3)
- CYP1A1 (cytochrome P450 family 1 subfamily A member 1)
- UCP3 (uncoupling protein 3)
- ITGAM (integrin subunit alpha M)
- LARP1 (La ribonucleoprotein 1, translational regulator)
- GOLPH3 (golgi phosphoprotein 3)
- ZC3H12A (zinc finger CCCH-type containing 12A)
- PRKN (parkin RBR E3 ubiquitin protein ligase)
- AKT1 (AKT serine/threonine kinase 1)
